Organism: Homo sapiens
Source: Gene Ontology annotations
Aspect: biological process
Evidence codes: IEA electronic annotation; IMP mutant phenotype; ISS sequence or structural similarity

Genes annotated directly (4):
- HEY2 (hes related family bHLH transcription factor with YRPW motif 2): involved in, ISS; IEA
- JAG1 (jagged canonical Notch ligand 1): involved in, IMP PMID:9207787
- LRP2 (LDL receptor related protein 2): involved in, ISS; IEA
- STRA6 (signaling receptor and transporter of retinol STRA6): involved in, IMP PMID:17273977

GO term: pulmonary artery morphogenesis
The process in which the anatomical structures of the pulmonary artery are generated and organized. The pulmonary artery is the artery that carries blood from the heart to the lungs.
Identifier: GO:0061156
Parent terms: is a artery morphogenesis
